# Retinal progenitor cell, Retina

Organism: Homo sapiens
Source: CellMarker 2.0
Tissue: Retina
Condition: normal

Marker genes (1):
- KIT (KIT proto-oncogene, receptor tyrosine kinase): experiment (PMID 25918122)

Cell Ontology: CL:0002672
Papers: c-Kit+ cells isolated from human fetal retinas represent a new population of retinal progenitor cells. Journal of cell science 2015 (PMID 25918122)
